Organism: Drosophila melanogaster
Source: Alliance of Genome Resources disease annotations
Evidence codes: IEA electronic annotation

Associated genes (1):
- rnh1 (ribonuclease H1): implicated via orthology, IEA based on RNASEH1 (Hsa)

Disease: autosomal recessive progressive external ophthalmoplegia with mitochondrial DNA deletions 2
A chronic progressive external ophthalmoplegia characterized by adult onset of progressive external ophthalmoplegia, exercise intolerance, muscle weakness, and signs and symptoms of spinocerebellar ataxia that has material basis in homozygous or compound heterozygous mutation in the RNASEH1 gene on chromosome 2p25.3.
Identifier: DOID:0111515
Synonyms: adult-onset chronic progressive external ophthalmoplegia with mitochondrial myopathy; adult-onset CPEO with mitochondrial myopathy; autosomal recessive progressive external ophthalmoplegia 2; PEOB2; RNASEH1-RELATED CONDITION
Parent terms: is a Progressive External Ophthalmoplegia with Mitochondrial DNA Deletions, Autosomal Recessive
